LINC01820
Homo sapiens, Enrichr library lncHUB lncRNA Co-Expression

Set type: genes whose expression correlates most with the named gene across public RNA-seq samples
Resource: https://amp.pharm.mssm.edu/lnchub/

Genes (100):
- ZNF676 (zinc finger protein 676)
- NLRP9 (NLR family pyrin domain containing 9)
- POU5F1B (POU class 5 homeobox 1B)
- CHEK2 (checkpoint kinase 2)
- KHDC3L (KH domain containing 3 like, subcortical maternal complex member)
- USP6 (ubiquitin specific peptidase 6)
- CPEB1 (cytoplasmic polyadenylation element binding protein 1)
- C13orf42 (chromosome 13 open reading frame 42)
- MKRN1 (makorin ring finger protein 1)
- MIER2 (MIER family member 2)
- NANOG (Nanog homeobox)
- WDHD1 (WD repeat and HMG-box DNA binding protein 1)
- AEN (apoptosis enhancing nuclease)
- TRIML2 (tripartite motif family like 2)
- DPPA5 (developmental pluripotency associated 5)
- C4orf51 (chromosome 4 open reading frame 51)
- REDIC1 (regulator of DNA class I crossover intermediates 1)
- FAM222B (family with sequence similarity 222 member B)
- C19orf84 (chromosome 19 open reading frame 84)
- POU5F1 (POU class 5 homeobox 1)
- HYAL4 (hyaluronidase 4)
- VENTX (VENT homeobox)
- HDGFL1 (HDGF like 1)
- NANOS3 (nanos C2HC-type zinc finger 3)
- RBMXL2 (RBMX like 2)
- RAD51 (RAD51 recombinase)
- NSMAF (neutral sphingomyelinase activation associated factor)
- ZNF729 (zinc finger protein 729)
- RPP30 (ribonuclease P/MRP subunit p30)
- ACTRT1 (actin related protein T1)
- SOCS4 (suppressor of cytokine signaling 4)
- ZFP42 (ZFP42 zinc finger protein)
- IQCF5 (IQ motif containing F5)
- RBMXL3 (RBMX like 3)
- FRAT2 (FRAT regulator of Wnt signaling pathway 2)
- OOEP (oocyte expressed protein)
- KLRG2 (killer cell lectin like receptor G2)
- ERVW-1 (endogenous retrovirus group W member 1, envelope)
- ZNF99 (zinc finger protein 99)
- ZNF705B (zinc finger protein 705B)
- TRIM71 (tripartite motif containing 71)
- ZAN (zonadhesin)
- PPM1N (protein phosphatase, Mg2+/Mn2+ dependent 1N (putative))
- DND1 (DND microRNA-mediated repression inhibitor 1)
- TET1 (tet methylcytosine dioxygenase 1)
- SOX15 (SRY-box transcription factor 15)
- MAGEB3 (MAGE family member B3)
- DCAF4L2 (DDB1 and CUL4 associated factor 4 like 2)
- SPATA22 (spermatogenesis associated 22)
- ZNF296 (zinc finger protein 296)
- UTF1 (undifferentiated embryonic cell transcription factor 1)
- BEND3 (BEN domain containing 3)
- PLBD1 (phospholipase B domain containing 1)
- ZNF705D (zinc finger protein 705D)
- ZNF600 (zinc finger protein 600)
- DDX4 (DEAD-box helicase 4)
- C1orf146 (chromosome 1 open reading frame 146)
- OR7E24 (olfactory receptor family 7 subfamily E member 24)
- GIP (gastric inhibitory polypeptide)
- WDR62 (WD repeat domain 62)
- OR6C2 (olfactory receptor family 6 subfamily C member 2)
- PHTF2 (putative homeodomain transcription factor 2)
- TENT5B (terminal nucleotidyltransferase 5B)
- L1TD1 (LINE1 type transposase domain containing 1)
- TUBB8 (tubulin beta 8 class VIII)
- SALL4 (spalt like transcription factor 4)
- TCL1B (TCL1 family AKT coactivator B)
- OSBPL3 (oxysterol binding protein like 3)
- RNF17 (ring finger protein 17)
- CENPA (centromere protein A)
- HIC2 (HIC ZBTB transcriptional repressor 2)
- PIM2 (Pim-2 proto-oncogene, serine/threonine kinase)
- NR6A1 (nuclear receptor subfamily 6 group A member 1)
- SPMIP11 (sperm microtubule inner protein 11)
- VRTN (vertebrae development associated)
- LUZP4 (leucine zipper protein 4)
- ZNF716 (zinc finger protein 716)
- ZNF492 (zinc finger protein 492)
- ZNF723 (zinc finger protein 723)
- PHC1 (polyhomeotic homolog 1)
- GTSF1 (gametocyte specific factor 1)
- ANHX (anomalous homeobox)
- MYBL2 (MYB proto-oncogene like 2)
- PIWIL2 (piwi like RNA-mediated gene silencing 2)
- PIF1 (PIF1 5'-to-3' DNA helicase)
- CLEC4D (C-type lectin domain family 4 member D)
- DMRT1 (doublesex and mab-3 related transcription factor 1)
- ERCC6L (ERCC excision repair 6 like DNA helicase)
- DDX43 (DEAD-box helicase 43)
- SOWAHD (sosondowah ankyrin repeat domain family member D)
- RAB15 (RAB15, member RAS oncogene family)
- ZYG11A (zyg-11 family member A, cell cycle regulator)
- RPL10L (ribosomal protein L10 like)
- C19orf85 (chromosome 19 open reading frame 85)
- SPSB2 (splA/ryanodine receptor domain and SOCS box containing 2)
- HELLS (helicase, lymphoid specific)
- TBPL2 (TATA-box binding protein like 2)
- ZNF534 (zinc finger protein 534)
- NANOGP8 (Nanog homeobox retrogene P8)
- KLHL18 (kelch like family member 18)
